PMC7426400-Data Sheet 1.docx-17-ARID3A ARID3A
Homo sapiens, Enrichr library Rummagene transcription factors

Study: PMC7426400
Set type: gene sets mined from supplementary tables of open-access papers
Resource: https://rummagene.com/

Genes (12):
REST, NFYB, EZH2, TAF1, SPI1, TAF1L, MTA3, USF2, GATA2, CEBPB, E2F4, IRF3
